# platelet dense granule membrane

Organism: Rattus norvegicus
Source: Gene Ontology annotations
Aspect: cellular component
Evidence codes: ISO sequence orthology

The lipid bilayer surrounding the platelet dense granule.

Genes annotated directly (3):
- Abcc4 (ATP binding cassette subfamily C member 4): located in, ISO
- Itpr1 (inositol 1,4,5-trisphosphate receptor, type 1): located in, ISO
- Lamp2 (lysosome associated membrane protein 2): located in, ISO

Identifier: GO:0031088
Parent terms: is a secretory granule membrane; part of platelet dense granule
